# cytoplasmic vesicle

Organism: Saccharomyces cerevisiae
Source: YeastEnrichr library Cellular Component AutoRIF
Set type: genes linked to the term through PubMed papers that mention both

Genes (127):
- VPS36 (ESCRT-II subunit protein VPS36)
- PHO85 (cyclin-dependent serine/threonine-protein kinase PHO85)
- VPS1 (dynamin-like GTPase VPS1)
- ATG4 (cysteine protease ATG4)
- PEX9 (Pex9p)
- ATG31 (Atg31p)
- PAH1 (phosphatidate phosphatase PAH1)
- YVC1 (Yvc1p)
- SEC4 (Rab family GTPase SEC4)
- PMC1 (calcium-transporting ATPase PMC1)
- SNF1 (AMP-activated serine/threonine-protein kinase catalytic subunit SNF1)
- PEX5 (Pex5p)
- VPS29 (retromer subunit VPS29)
- PRC1 (carboxypeptidase C PRC1)
- CRM1 (exportin CRM1)
- SNF3 (glucose sensor)
- IME4 (mRNA (N6-adenosine)-methyltransferase)
- VMA1 (H(+)-transporting V1 sector ATPase subunit A)
- ATG11 (autophagy protein ATG11)
- ACT1 (actin)
- VAM6 (Vam6p)
- LRP1 (Lrp1p)
- MSN2 (stress-responsive transcriptional activator MSN2)
- PEX11 (Pex11p)
- PBP1 (Pbp1p)
- VAM7 (Vam7p)
- VPS16 (tethering complex subunit VPS16)
- UBI4 (ubiquitin)
- SCH9 (serine/threonine protein kinase SCH9)
- ATG27 (Atg27p)
- PEX30 (peroxisome biogenesis protein)
- APE3 (aminopeptidase Y)
- YPT7 (Rab family GTPase YPT7)
- XRN1 (chromatin-binding exonuclease XRN1)
- DNM1 (dynamin-related GTPase DNM1)
- CRZ1 (DNA-binding transcription factor CRZ1)
- VPS30 (beclin 1)
- PAB1 (polyadenylate-binding protein)
- VPS3 (CORVET complex subunit VPS3)
- SEC18 (AAA family ATPase SEC18)
- AVT1 (Avt1p)
- VPS20 (ESCRT-III subunit protein VPS20)
- RSP5 (NEDD4 family E3 ubiquitin-protein ligase)
- ATG17 (protein kinase regulatory subunit ATG17)
- YPT32 (Rab family GTPase YPT32)
- SNX4 (Snx4p)
- ATG1 (serine/threonine protein kinase ATG1)
- ATG20 (Atg20p)
- VPS33 (tethering complex ATP-binding subunit VPS33)
- CCC1 (Ccc1p)
- ATG19 (Atg19p)
- RGT2 (glucose sensor)
- APE1 (metalloaminopeptidase APE1)
- PEX17 (Pex17p)
- PEX19 (Pex19p)
- PPN1 (endopolyphosphatase)
- PEX15 (Pex15p)
- SEC31 (Sec31p)
- PEP8 (retromer subunit PEP8)
- DID4 (ESCRT-III subunit protein DID4)
- CHC1 (clathrin heavy chain)
- MYO2 (myosin 2)
- SEC23 (GTPase-activating protein SEC23)
- PMA1 (H(+)-exporting P2-type ATPase PMA1)
- ATG42 (carboxypeptidase C)
- RRP6 (exosome nuclease subunit RRP6)
- PEP4 (proteinase A)
- VPS13 (membrane morphogenesis protein VPS13)
- PEP1 (type I sorting receptor)
- VPS35 (retromer subunit VPS35)
- DHR2 (RNA helicase)
- PEX13 (peroxin PEX13)
- DIS3 (exosome catalytic subunit DIS3)
- DYN2 (dynein light chain)
- PEX6 (AAA family ATPase peroxin 6)
- GTR1 (Rag GTPase GTR1)
- VPS41 (Vps41p)
- VPS34 (phosphatidylinositol 3-kinase VPS34)
- ATG18 (phosphoinositide binding protein ATG18)
- ANY1 (Any1p)
- PEP5 (tethering complex subunit PEP5)
- MSN4 (stress-responsive transcriptional activator MSN4)
- SNC1 (SNAP receptor SNC1)
- PEP3 (tethering complex subunit PEP3)
- ATG2 (Atg2p)
- ATG8 (ubiquitin-like protein ATG8)
- YPT1 (Rab family GTPase YPT1)
- PEP12 (SNAP receptor PEP12)
- HSP104 (chaperone ATPase HSP104)
- LSM1 (Lsm1p)
- SEC7 (Arf family guanine nucleotide exchange factor SEC7)
- CDC42 (Rho family GTPase CDC42)
- SEC1 (Sec1p)
- BOI2 (Boi2p)
- VPS17 (retromer subunit VPS17)
- MDH3 (malate dehydrogenase MDH3)
- VPS21 (Rab family GTPase VPS21)
- SUP35 (translation termination factor GTPase eRF3)
- RNQ1 (prion domain-containing protein RNQ1)
- MTR4 (ATP-dependent RNA helicase MTR4)
- PEX22 (ubiquitin-protein transferase activating protein PEX22)
- ERV14 (cornichon family protein)
- GTR2 (Gtr2p)
- YAP5 (Yap5p)
- HOG1 (mitogen-activated protein kinase HOG1)
- BRO1 (Bro1p)
- PEX14 (Pex14p)
- ATG9 (autophagy protein ATG9)
- NYV1 (Nyv1p)
- ATG23 (Atg23p)
- BOI1 (Boi1p)
- SNX3 (Snx3p)
- AVT3 (Avt3p)
- CDC50 (aminophospholipid translocase regulatory protein CDC50)
- ATG32 (mitophagy protein ATG32)
- PEX25 (Pex25p)
- MNR2 (putative Mg(2+) transporter MNR2)
- VPS5 (sorting nexin 1)
- IST1 (Ist1p)
- PEX3 (Pex3p)
- VAM3 (SNAP receptor VAM3)
- ARF1 (Arf family GTPase ARF1)
- PEX34 (Pex34p)
- CHS3 (chitin synthase CHS3)
- ATG29 (Atg29p)
- VPS8 (CORVET complex membrane-binding subunit VPS8)
- VPS24 (ESCRT-III subunit protein VPS24)
